microRNA set: GO0005100 rho gtpase activator activity
Species: Mus musculus
Database: miEAA, miRWalk GO mature

microRNAs (10):
mmu-let-7b-5p mmu-miR-122-5p mmu-miR-124-3p mmu-miR-15a-5p mmu-miR-16-5p mmu-miR-181a-5p mmu-miR-340-5p mmu-miR-34b-5p mmu-miR-425-5p mmu-miR-9-5p
